GO term: mitochondrial tRNA thio-modification
Species: Saccharomyces cerevisiae S288C
Database: Gene Ontology annotations
Description: The addition a sulfur atom to a nucleotide in a mitochondrial tRNA molecule.
Identifier: GO:0070903
Parent terms: is a tRNA thio-modification; is a mitochondrial tRNA modification
Child terms with annotated genes: mitochondrial tRNA wobble position uridine thiolation (1)
Aspect: biological process
Evidence codes: IEA electronic annotation; IMP mutant phenotype

Genes annotated directly (1):
- NFS1 (cysteine desulfurase): involved in, IMP PMID:14722066; IEA

Further genes annotated to more specific terms (1):
SLM3
